TG(20:4(5Z,8Z,11Z,14Z)/22:2(13Z,16Z)/20:4(5Z,8Z,11Z,14Z))
Homo sapiens, Harmonizome dataset HMDB Metabolites of Enzymes

Link: http://www.hmdb.ca/metabolites/HMDB54232
Set type: metabolite
Association: protein-metabolite associations by manual literature curation
Measurement: association by literature curation

Genes (34):
APOA1, APOA4, APOA5, APOB, APOC3, APOE, CD36, CEL, CES1, CETP, CPT1A, CPT1B, CPT2, DGAT1, DGAT2, LIPA, LIPC, LIPE, LIPF, LIPG, LPL, MGLL, MOGAT1, MOGAT2, MOGAT3,
MTTP, P4HB, PLB1, PNLIP, PNLIPRP1, PNLIPRP2, PNPLA3, PNPLA4, SLC27A1
